Organism: Homo sapiens
Source: UniBind robust binding sites (part 2 of 4)
Method: ChIP-seq peaks with a well-placed motif match, within 1000 bases of a transcription start site; from most of the collection's experiments

Genes with a site, most supported first, continued:
RPL7AP19, ATP1B1, SLC19A2, Z99572.1, KIFAP3, NTMT2, ENSG00000235303, MYOCOS, DNM3-IT1, PIGC, TNFSF4, PRDX6, PRDX6-AS1, KLHL20, RABGAP1L-AS1, COP1, ENSG00000236021, C1orf220, TOR3A, AXDND1, AL160286.3, TOR1AIP1, AL353708.3, CEP350, AL353708.1,
QSOX1, ENSG00000230124, XPR1, GLUL, RGS16, NPL, ENSG00000226570, LAMC1, AL354953.1, RGL1, ARPC5, ENSG00000289581, EDEM3, IVNS1ABP, PTGS2, ENSG00000273129, AL136987.1, RGS1, CDC73, ZBTB41, ENSG00000290127, AC105941.1, LINC02789, ZNF281, LOC124900414,
KIF14, DDX59, DDX59-AS1, CAMSAP2, INAVA, KIF21B, TMEM9, ENSG00000286600, NAV1, TIMM17A, ELF3, ENSG00000234678, AL691482.3, ARL8A, PTPN7, ENSG00000228288, AC098934.4, ACTG1P25, ENSG00000291234, KLHL12, ZC3H11A, ZBED6, SNRPE, REN, GOLT1A,
MDM4, DSTYK, CDK18, ELK4, NUCKS1, RAB29, AC119673.1, SLC41A1, ENSG00000286619, RHEX, RUMY1, SRGAP2, IKBKE, MIR6769B, IKBKE-AS1, IL10, FCAMR, C4BPB, CD55, CR2, ENSG00000203709, ENSG00000289071, CD34, PLXNA2, LAMB3,
HSD11B1, HSD11B1-AS1, TRAF3IP3, C1orf74, UTP25, AL034351.3, KCNH1, ENSG00000234233, RCOR3, SLC30A1, LPGAT1, LPGAT1-AS1, ATF3, VASH2, SMYD2, CENPF, EPRS1, IARS2, ENSG00000270708, RPL7AP81, HLX, HLX-AS1, ENSG00000289142, ENSG00000227925, TLR5,
LOC124904522, AL359979.1, SEPTIN7P13, ENSG00000291068, FBXO28, DEGS1, LOC101927143, NVL, CNIH4, WDR26, ENSG00000286719, LBR, SRP9, EPHX1, TMEM63A, SDE2, ENSG00000289341, H3-3A, LINC01703, PARP1, CDC42BPA, WNT3A, ARF1, GUK1, TRIM11,
RPL23AP15, RNA5S17, RNA5SP18, ABCB10, GNPAT, FSAF1, SPRTN, EXOC8, TSNAX, TSNAX-DT, TSNAX-DISC1, ENSG00000287856, MAP10, NTPCR, COA6, COA6-AS1, AL161640.2, AL160408.3, ENSG00000282097, LINC01132, LINC02961, TOMM20, RBM34, ENSG00000289114, ARID4B,
GGPS1, TBCE, LOC124904559, GNG4, AL122018.2, ERO1B, HEATR1, ZP4, KMO, SDCCAG8, CEP170, AKT3, ZBTB18, ENSG00000289439, DESI2, BX323046.2, COX20, DRC8, ENSG00000272195, ZNF669, ENSG00000227671, ENSG00000290683, ZNF496, ZNF496-DT, ENSG00000289728,
OR2T7, SH3BP5L, MIR3124, ZNF672, PGBD2, GTPBP4, AL359878.1, WDR37, IDI1, ADARB2, PITRM1, KLF6, ENSG00000288755, AC025822.2, TASOR2, ENSG00000240180, IL2RA, RPL32P23, RBM17, SFMBT2, LINC02642, KIN, ATP5F1C, CELF2-AS2, DHTKD1,
SEC61A2, CDC123, NUDT5, MCM10, LOC105376419, MIR4293, FAM107B, LOC105376429, SUV39H2, ENSG00000272853, MEIG1, RPP38, RPP38-DT, NMT2, FAM171A1, MINDY3, PTER, RSU1, LOC105376435, TRDMT1, STAM, STAM-DT, CACNB2, ENSG00000235020, NSUN6,
MIR1915HG, MIR1915, SKIDA1, AL358780.1, DNAJC1, KIAA1217, ARHGAP21, ENKUR, ANKRD26, RAB18, MPP7, ENSG00000282996, LOC105376479, ZNF438, LOC124906892, ENSG00000237797, ARHGAP12, EPC1, ENSG00000233825, CCDC7, ENSG00000286409, NRP1, LINC00838, ENSG00000283000, CUL2,
CCNY, ENSG00000271335, ZNF25, ZNF25-DT, ENSG00000290535, SEPTIN7P9, ZNF37BP, ZNF33B, LOC105378268, BMS1, HNRNPF, ENSG00000230555, ENSG00000237590, AL137026.1, ENSG00000277288, ZFAND4, PARGP1, TIMM23, NCOA4, ENSG00000254929, ENSG00000248682, TMEM273, DRGX, ERCC6, OGDHL,
TIMM23B-AGAP6, TIMM23B, PARG, SGMS1, ENSG00000226200, CSTF2T, MBL2, MIR548F1, IPMK, SLC16A9, CCDC6, EGR2, CTNNA3, SIRT1, ATOH7, PBLD, DNA2, CCAR1, STOX1, DDX50, DDX21, SRGN, VPS26A, SUPV3L1, HK1,
LOC124902444, LRRC20, PALD1, UNC5B, SLC29A3, VSIR, RNU7-38P, AC022392.1, ASCC1, ANAPC16, DDIT4, DDIT4-AS1, ECD, FAM149B1, DNAJC9, DNAJC9-AS1, ENSG00000288559, MRPS16, ENSG00000227540, ANXA7, USP54, SYNPO2L, BMS1P4-AGAP5, GLUD1P3, BMS1P4,
ENSG00000290737, POFUT4, ENSG00000279689, NDST2, ENSG00000272916, CAMK2G, VCL, ADK, AP3M1, KAT6B, DUSP13B, SAMD8, VDAC2, COMTD1, ZMIZ1, ZCCHC24, ANXA11, PRXL2A, ENSG00000226659, SH2D4B, CERNA2, CCSER2, LDB3, RNU1-19P, ENSG00000271880,
ENSG00000272734, AL136982.7, AL157893.2, NUTM2A-AS1, LINC00863, MINPP1, MIR4678, ENSG00000286445, AL138767.1, PAPSS2, ATAD1, CFL1P1, KLLN, MLDHR, LOC105378415, RNLS, ENSG00000289952, LIPM, ANKRD22, IFIT2, LOC124902477, IFIT1, PANK1, PANK1-AS1, KIF20B,
AL157400.3, ENSG00000289580, HTR7, ENSG00000289512, PCGF5, HECTD2, FGFBP3-AS1, IDE, KIF11, MYOF, CEP55, TBC1D12, HELLS, CC2D2B, ENTPD1-AS1, TLL2, TM9SF3, LOC112268065, ARHGAP19, ARHGAP19-SLIT1, MMS19, UBTD1, ANKRD2, C10orf62, PI4K2A,
AVPI1, MARVELD1, GOLGA7B, GOLGA7B-DT, R3HCC1L, HPS1, HPS1-AS1, ENSG00000289758, GOT1, GOT1-DT, BLOC1S2, SCD, ENSG00000231188, SLF2, AL138762.1, SEMA4G, AL133215.1, LZTS2, ENSG00000288844, BTRC, FBXW4, FGF8, NPM3, MIR146B, RNU6-1231P,
CNNM2, LOC107984265, MIR1307, SLK, ENSG00000289744, LOC102724351, CFAP43, ITPRIP, AL731574.1, LOC105378482, DUSP5, ENSG00000203497, ACSL5, ENSG00000233547, NHLRC2, DCLRE1A, ABLIM1, GFRA1, SHTN1, AC023283.1, EMX2OS, FAM204A, LINC00867, CACUL1, LOC124900296,
DENND10, PRDX3, TIAL1, INPP5F, MCMBP, SEC23IP, PLPP4, ATE1, ENSG00000226864, C10orf88, PSTK, BX469938.1, ENSG00000288757, ENSG00000232334, CHST15, NKX1-2, EEF1AKMT2, ENSG00000258539, BCCIP, UROS, C10orf143, GLRX3, PPP2R2D, BNIP3, LRRC27,
STK32C, PWWP2B, ENSG00000234311, ADAM8, TUBGCP2, ZNF511, ZNF511-PRAP1, ECHS1, MTG1, RIC8A, MIR6743, SIRT3, PSMD13, ENSG00000289568, PGGHG, AC136475.3, ENSG00000255533, SIGIRR, ANO9, RNH1, LOC124906938, HRAS, RASSF7, LMNTD2, PHRF1,
IRF7, DEAF1, TMEM80, SLC25A22, PANO1, CRACR2B, POLR2L, TSPAN4, TOLLIP, TOLLIP-DT, MOB2, LSP1, ENSG00000276105, ENSG00000276494, KCNQ1OT1, KCNQ1-AS1, SLC67A1, SLC67A1-AS, NAP1L4, ZNF195, AC127526.5, NUP98, PGAP2, RRM1, OR51E1,
OR51B5, TRIM34, TRIM22, OR52N2, LOC101927825, LOC644169, TPP1, AC091564.6, MRPL17, ZNF215, AC087280.2, EIF3F, STK33, TRIM66, RPL27A, IPO7, SWAP70, CTR9, EIF4G2, GALNT18, USP47, RASSF10, AC013762.1, LINC02683, RNA5SP332,
RRAS2, CYP2R1, CALCB, C11orf58, RPS13, PIK3C2A, MYOD1, SERGEF, SAAL1, ENSG00000255254, HPS5, GTF2H1, UEVLD, PTPN5, ZDHHC13, GAS2, SVIP, AC006299.1, BDNF, METTL15, DNAJC24, DCDC1, RCN1, AL078612.1, EIF3M,
PRRG4, QSER1, TCP11L1, CD59, CAPRIN1, LOC101929918, NAT10, ELF5, EHF, WEE2P1, ENSG00000241228, API5, MIR129-2, ALKBH3, ENSG00000246250, ACCS, RPL34P22, TSPAN18, SLC35C1, CRY2, PEX16, AC116021.1, DGKZ, MDK, AMBRA1,
ATG13, HARBI1, ZNF408, ARHGAP1, CSTPP1, MADD, SPI1, SLC39A13, AGBL2, FNBP4, NUP160, OR4V1P, LRRC55, SSRP1, SLC43A3, TIMM10, ZDHHC5, SELENOH, ENSG00000254732, ENSG00000255299, ZFP91, ENSG00000255073, ENSG00000288788, FAM111B, ENSG00000289635,
FAM111A, FAM111A-DT, LOC100422399, MPEG1, AP002358.1, LINC02739, ENSG00000255139, OSBP, STX3, AP000640.1, MS4A6A, MS4A4A, MS4A1, PRPF19, ENSG00000257052, ENSG00000256196, SLC15A3, VWCE, TKFC, DDB1, CYB561A3, TMEM216, CPSF7, SDHAF2, ENSG00000256591,
SYT7, MYRF, MYRF-AS1, TMEM258, FEN1, MIR611, FADS1, MIR1908, FTH1, ENSG00000279491, INCENP, AP002793.1, ASRGL1, AP003306.2, MIR6747, EEF1G, ENSG00000289562, B3GAT3, LBHD1, UQCC3, UBXN1, BSCL2, TTC9C, HNRNPUL2, HNRNPUL2-BSCL2,
POLR2G, TAF6L, AP001160.2, TMEM223, MIR6514, WDR74, RNU2-2, SLC3A2, SNHG1, SNORD25, SNORD27, SNORD26, CHRM1-AS1, PLAAT5, PLAAT2, SPINDOC, MARK2, NAA40, OTUB1, MACROD1, STIP1, ENSG00000289486, FERMT3, PPP1R14B, PPP1R14B-AS1,
ESRRA, CCDC88B, LOC102723878, EHD1, PPP2R5B, ARL2, ARL2-SNX15, SAC3D1, VPS51, ZNHIT2, AP003068.3, ENSG00000278952, CAPN1, CAPN1-AS1, CDC42EP2, LOC105369344, DPF2, AP000944.1, NEAT1, ENSG00000278144, ENSG00000290057, ENSG00000278050, MIR612, AP000769.2, SCYL1,
EHBP1L1, ENSG00000289339, KCNK7, SIPA1, RNASEH2C, CFL1, MUS81, FIBP, SART1, BANF1, EIF1AD, GAL3ST3, AP006287.2, PACS1, YIF1A, BRMS1, SLC29A2, AP001107.5, NPAS4, PELI3, KDM2A, POLD4, AP003419.2, CLCF1, ENSG00000256514,
AP003419.3, RAD9A, TBC1D10C, RPS6KB2, PTPRCAP, TMEM134, PITPNM1, CDK2AP2, ENSG00000289343, NDUFV1, NDUFV1-DT, NUDT8, TCIRG1, ENSG00000289908, CHKA, ENSG00000255236, C11orf24, LOC105369363, LRP5, CPT1A, AP003071.3, TPCN2, ENSG00000260877, ENSG00000279459, KRTAP5-14P,
NUMA1, LRRC51, LRTOMT, INPPL1, ENSG00000228286, AP002761.4, ARHGEF17, RELT, ENSG00000231726, DNAJB13, ENSG00000256189, POLD3, RNF169, SPCS2, XRRA1, ARRB1, SERPINH1, MOGAT2, AP003031.1, AQP11, AAMDC, ENSG00000254829, ALG8, KCTD21-AS1, AP003086.1,
NARS2-AS1, PCF11, DLG2, CREBZF, CCDC83, ENSG00000279742, PICALM, ENSG00000254699, ENSG00000288809, RAB38, CTSC, LOC101929174, EEF1A1P49, ENSG00000233737, ENSG00000279684, SMCO4, CEP295, TAF1D, BKGD, ENSG00000284057, VSTM5, PANX1, ENSG00000280167, KDM4F, LOC107984377,
MTMR2, CCDC82, JRKL, ARHGAP42, ARHGAP42-AS1, ANGPTL5, YAP1, YAP1-DT, RPS6P17, DYNC2H1, ENSG00000204403, CARD16, MSANTD4, CWF19L2, ALKBH8, CUL5, AP003307.1, C11orf65, ENSG00000287245, ENSG00000289465, ARHGAP20, POU2AF2, POU2AF3, ENSG00000254450, ALG9,
CFAP68, FDXACB1, ENSG00000258529, PIH1D2, NKAPD1, RNU6-44P, ZW10, USP28, RBM7, C11orf71, ENSG00000255663, SIDT2, FXYD2, SMIM35, JAML, MPZL3, ARCN1, AP004609.1, BCL9L, ENSG00000255121, RPS25, TRAPPC4, ENSG00000283704, HMBS, H2AX,
NLRX1, MCAM, NECTIN1-AS1, NECTIN1, ENSG00000254854, AP001360.1, OAF, TLCD5, ARHGEF12, GRIK4, SNORD14E, LOC124900305, ZNF202, ENSG00000290080, ESAM, ESAM-AS1, MSANTD2, MSANTD2-AS1, CCDC15, CCDC15-DT, EI24, TIRAP, ENSG00000254607, ENSG00000289093, ETS1,
MIR6090, KCNJ1, KCNJ5-AS1, PRDM10, PRDM10-DT, APLP2, ZBTB44-DT, ZBTB44, ENSG00000256948, NINJ2, NINJ2-AS1, RAD52, WNT5B, ADIPOR2, ENSG00000246627, FKBP4, ENSG00000256030, ITFG2-AS1, AC005841.1, FOXM1, RHNO1, LOC124902860, CRACR2A, ENSG00000283138, ENSG00000118976,
ENSG00000242444, TIGAR, ENSG00000272921, KCNA6, AC006063.3, AC005906.2, CD9, TNFRSF1A, GAPDH, NOP2, LPAR5, ZNF384, ENSG00000289303, COPS7A, AC125494.3, ENSG00000288814, AC125494.2, MLF2, PTMS, P3H3, CDCA3, USP5, ATN1, C12orf57, RNU7-1,
U47924.2, PTPN6, EMG1, PHB2, ENSG00000290146, C1RL, C1RL-AS1, CLSTN3, AC018653.3, FAM90A1, ALG1L10P, AC092745.4, M6PR, LOC105369728, ENSG00000291107, CD69, KLRK1-AS1, MAGOHB, BCL2L14, LOC101929053, CREBL2, GPR19, CDKN1B, ARHGDIB, RERG,
EPS8, STRAP, AEBP2, PYROXD1, SPX, ETNK1, ETNK1-DT, RN7SL38P, LINC02909, DNAI7, ETFRF1, AC087239.1, ENSG00000289928, ENSG00000255968, ITPR2, AC087257.1, FAR2, ERGIC2, TSPAN11, DDX11, DDX11-AS1, SINHCAF, FLJ13224, ETFBKMT, ENSG00000256843,
YARS2, AC087588.3, CPNE8, ENSG00000257718, KIF21A, CNTN1, YAF2, PPHLN1, LOC100294713, SLC38A1, SLC38A2, SLC38A2-AS1, AC008083.4, RAPGEF3, SLC48A1, VDR, AC121338.2, ASB8, CCDC184, CCNT1, ADCY6, ADCY6-DT, CACNB3, DDX23, DRC2,
RPL32P27, FKBP11, ENSG00000272822, WNT1, DDN-AS1, KMT2D, LMBR1L, TUBA1C, ENSG00000258101, TROAP, DNAJC22, SPATS2, PRPF40B, TMBIM6, AQP6, GPD1, LIMA1, FAM186A, LARP4, ATF1, TFCP2, DAZAP2, TAMALIN, NR4A1, ATG101,
AC025259.1, KRT7-AS, EIF4B, IGFBP6, CSAD, ZNF740, ITGB7, SLC61A1, MYG1, MYG1-AS1, PRR13, PCBP2, TARBP2, AC023509.3, HNRNPA1, ENSG00000289154, COPZ1, ENSG00000289854, GPR84, ZNF385A, AC079313.2, ITGA5, NCKAP1L, TESPA1, OR10AE3P,
CD63, CD63-AS1, ENSG00000257390, ERBB3, PA2G4, RPL41, ZC3H10, ESYT1, AC034102.6, MYL6B, SMARCC2, AC073896.4, ANKRD52, ENSG00000144785, CNPY2, IL23A, STAT2, TIMELESS, RBMS2, ATP5F1B, PTGES3, NEMP1, NAB2, STAT6, SHMT2,
AC137834.2, ARHGAP9, MBD6, TSPAN31, ENSG00000257921, TSFM, ENSG00000257953, GIHCG, ATP23, USP15, MIR6125, RXYLT1, ENSG00000255642, RXYLT1-AS1, AC020611.2, XPOT, TBK1, AC135279.4, RASSF3, RASSF3-AS1, LEMD3, LOC124902953, RNA5SP362, IRAK3, MIR6502,
HELB, GRIP1, IFNG-AS1, AC022511.1, SLC35E3, CPM, ENSG00000257336, LRRC10, RAB3IP, CNOT2, PRANCR, KCNMB4, PTPRB, THAP2, FAABTP, TBC1D15, ATXN7L3B, AC025257.1, CAPS2, GLIPR1L1, AC121761.2, ENSG00000257497, BBS10, OSBPL8, ENSG00000257526,
PPP1R12A, PPP1R12A-AS1, RASSF9, RLIG1, ENSG00000139323, GALNT4, ENSG00000270344, AC009522.1, LINC02392, BTG1, ENSG00000245904, MTCH2P2, EEA1, NUDT4, ENSG00000257252, UBE2N, MRPL42, SOCS2, SOCS2-AS1, CRADD, PLXNC1, AC073655.2, CEP83, CEP83-DT, MIR5700,
ELK3, AC008149.1, ENSG00000257580, SLC9A7P1, LINC02453, ANKS1B, AC078916.1, BLTP3B, BLTP3B-DT, ACTR6, ENSG00000257489, GOLGA2P5, ANO4, SPIC, ENSG00000257514, ENSG00000258230, WASHC3, NUP37, PARPBP, IGF1, ENSG00000257254, AC026108.2, C12orf42, ENSG00000257994, AC012555.2,
TTC41P, HSP90B1, MIR3652, HCFC2, GLT8D2, TXNRD1, CHST11, ENSG00000289557, SLC41A2, NOPCHAP1, NUAK1, CKAP4, RNU7-94P, RIC8B, ENSG00000257545, RPL30P12, PWP1, PRDM4-AS1, PRDM4, SART3, ISCU, SELPLG, CORO1C, SSH1, ALKBH2,
KCTD10, UBE3B, MVK, MMAB, FAM222A, TCHP, ENSG00000279360, ATP2A2, ENSG00000289311, ANAPC7, TCTN1, HVCN1, MIR6760, SH2B3, ATXN2, MAPKAPK5, MAPKAPK5-AS1, ENSG00000292259, ERP29, TMEM116, TRAFD1, HECTD4, RPL6, OAS2, SLC8B1,
AC009731.1, SPRING1, RNFT2, FBXW8, RFC5, TAOK3, SUDS3, LOC124903031, ENSG00000256311, PRKAB1, GCN1, AC004263.1, SIRT4, COQ5, POP5, CABP1-DT, ACADS, OASL2P, ENSG00000279001, P2RX7, AC069209.1, AC069209.2, P2RX4, CAMKK2, ENSG00000286586,
TMEM120B, SETD1B, LINC01089, ZCCHC8, AC127002.2, HCAR3, VPS37B, OGFOD2, ABCB9, ENSG00000256028, ARL6IP4, CDK2AP1, SBNO1, SBNO1-AS1, MIR8072, RILPL2, COPS5P2, DDX55, ENSG00000286092, ATP6V0A2, ENSG00000280300, ENSG00000250091, ENSG00000279071, SCARB1, RNU6-927P,
BRI3BP, AACS, AC122688.2, SLC15A4, GLT1D1, RIMBP2, ENSG00000222438, AC140118.2, AC079031.2, CHFR, ENSG00000236617, ZNF605, LOC124903064, ZNF84-DT, ZNF140, ENSG00000121388, ENSG00000238132, TPTE2-AS1, MPHOSPH8, ZMYM2, ENSG00000289235, GJA3, GJB2, ENSG00000279065, XPO4,
RNU4-9P, ENSG00000234685, ENSG00000262619, LINC00327, TNFRSF19, MTCO3P2, SPATA13, ENSG00000273167, PARP4, ATP12A, LINC00463, LINC01053, ENSG00000279550, MTMR6, RNF6, AL138966.2, RPL21, ENSG00000234772, ENSG00000275294, PAN3, ENSG00000261485, EIF4A1P7, SLC46A3, UBL3, KATNAL1,
LINC00426, ENSG00000289302, ENSG00000225039, UBE2L5, HMGB1, USPL1, ALOX5AP, ENSG00000237879, RXFP2, LOC105370152, FRY, ENSG00000237637, BRCA2, ZAR1L, PDS5B, KL, RFC3, NBEA, DCLK1, SPART-AS1, ALG5, EXOSC8, COG6, WBP4, KBTBD6,
KBTBD6-DT, KBTBD7, KARS1P1, DGKH, EPSTI1, TPT1, ENSG00000170919, AL138963.4, SLC25A30, ENSG00000251015, COG3, LCP1, RUBCNL, LRCH1, SUCLA2, NUDT15, RB1, RB1-DT, Metazoa_SRP, PSME2P2, EBPL, SPRYD7, MIR3613, TRIM13, ENSG00000176124,
ENSG00000275559, ENSG00000276089, GUCY1B2, INTS6, INTS6-AS1, RPS4XP16, DHRS12, ENSG00000231856, ATP7B, NEK5, LOC101929657, ENSG00000250299, ENSG00000273784, MIR759, ENSG00000237092, TDRD3, PCDH9, LOC101927072, DIS3, PIBF1, KLF12, TBC1D4, COMMD6, UCHL3, ENSG00000261553,
ENSG00000178734, CLN5, ENSG00000283208, FBXL3, MYCBP2-AS1, MYCBP2, LOC127898562, OBI1, RBM26, RBM26-AS1, SLITRK1, ENSG00000271395, MIR17HG, GPC5, TGDS, ABCC4, DNAJC3, DNAJC3-DT, UGGT2, MBNL2, RAP2A, AL442067.3, IPO5, RN7SKP9, GPR183,
TM9SF2, ENSG00000203441, CLYBL, AL137139.2, PCCA, ENSG00000274605, GGACT, FGF14-IT1, FGF14-AS2, TEX30, BIVM, ERCC5, SLC10A2, RNA5SP38, LIG4, ABHD13, AL157762.1, TNFSF13B, AL355974.2, LINC03082, CARS2, ING1, AL442128.2, ARHGEF7, ATP11A,
ENSG00000274922, F10-AS1, PCID2, CUL4A, GRK1, CHAMP1, ENSG00000229723, CCNB1IP1, OSGEP, APEX1, PIP4P1, PNP, ENSG00000259060, RPS26P9, ENSG00000259144, EDDM3A, RN7SL189P, SMARCE1P3, LINC00641, HNRNPC, SUPT16H, LOC107984643, CHD8, TOX4, RAB2B,
SALL2, TRAV26-1, TRDD3, TRAJ52, TRAJ48, TRAJ47, TRAJ33, TRAJ32, TRAJ28, TRAJ27, TRAJ24, TRAJ23, TRAJ19, TRAJ18, TRAJ17, TRAJ14, TRAJ13, TRAJ12, TRAJ11, TRAJ8, TRAJ7, DAD1, SLC7A7, MRPL52, LRP10,
RBM23, ENSG00000237054, HAUS4, MIR4707, AJUBA, ENSG00000258457, ENSG00000259132, ENSG00000280129, ACIN1, C14orf119, RNF212B, ENSG00000270433, AL135999.3, DHRS4, DHRS4-AS1, CARMIL3, NRL, PCK2, EMC9, RNF31, PSME2, ENSG00000259529, REC8, IPO4, AL136295.17,
TM9SF1, ENSG00000288820, CHMP4A, ENSG00000254692, GMPR2, NEDD8, NEDD8-MDP1, RABGGTA, AL096870.6, AL096870.8, ADCY4, RIPK3, NFATC4, SDR39U1, ENSG00000258744, STXBP6, ENSG00000258038, ENSG00000279032, RPL27P1, DTD2, ENSG00000203546, NUBPL, ENSG00000257155, RNU6-8, EAPP,
SNX6, CFL2, RNU7-41P, SRP54, ENSG00000258704, SEPTIN7P1, BRMS1L, AL162311.3, TRAPPC6B, MIA2, MIA2-AS1, FBXO33, LOC105370460, LRFN5, DORIP1, ENSG00000258633, MIS18BP1, RPL36AL, MGAT2, NEMF, RN7SL3, RN7SL2, AL627171.1, ENSG00000282885, ARF6,
VCPKMT, SOS2, DMAC2L, CDKL1, AL359397.1, SAV1, ENSG00000289866, NIN, AL133485.3, FRMD6, GNG2, RTRAF, DDHD1, DDHD1-DT, RPS3AP46, SAMD4A, GCH1, MAPK1IP1L, LGALS3, DLGAP5, KTN1, KTN1-AS1, TMEM260, AP5M1, EXOC5,
ENSG00000258856, ARID4A, PSMA3-AS1, TOMM20L, ENSG00000258658, TIMM9, KIAA0586, DAAM1, RPL17P2, PPM1A, LOC101927702, C14orf39, TRMT5, SLC38A6, PRKCH, PRKCH-AS1, ENSG00000279633, SGPP1, MTHFD1, ENSG00000234911, HSPA2, PLEKHG3, CHURC1-FNTB, CHURC1, RAB15,
AL139022.2, FUT8, ENSG00000276116, PALS1, ATP6V1D, EIF2S1, TMEM229B, ENSG00000258623, ACTN1, PLEKHD1, SRSF5, SMOC1, SLC8A3, ADAM21, SYNJ2BP, SYNJ2BP-COX16, PCNX1, AC004817.3, AC004817.1, DCAF4, ENSG00000239544, ZFYVE1, RBM25, PSEN1, ENSG00000133961,
ACOT4, ENSG00000288797, ACOT6, AC005225.2, PTGR2, ENSG00000258653, AC005520.5, ZNF410, COQ6, FAM161B, BBOF1, ENTPD5, VRTN, NPC2, ISCA2, LTBP2, LOC100419503, FCF1, AREL1, YLPM1, DLST, ACYP1, ZC2HC1C, NEK9, AL049780.2,
FOS, ENSG00000289844, JDP2, ENSG00000242488, TGFB3, IFT43, GPATCH2L, AC016526.4, AC016526.2, LINC02288, AC007686.2, AHSA1, VIPAS39, SNW1, SLIRP-OT1, ADCK1, NRXN3, CEP128, GTF2A1, GTF2A1-AS1, SEL1L, GALC, HISLA, FOXN3, FOXN3-AS1,
AL137230.1, NRDE2, CALM1, RNU7-30P, DGLUCY, TC2N, CPSF2, NDUFB1, RIN3, LGMN, GOLGA5, BTBD7, ASB2, DDX24, IFI27L1, DICER1, ENSG00000275033, BDKRB2, ENSG00000258691, ENSG00000258793, AK7, ENSG00000259059, PAPOLA, ENSG00000260806, LINC02299,
VRK1, ENSG00000235785, AL160313.1, CYP46A1, EML1, EVL, SLC25A29, WARS1, WDR25, BEGAIN, MEG3, MIR2392, SNORD114-28, SNORD114-27, PPP2R5C, ENSG00000259088, AL118558.3, ENSG00000289482, ZNF839, ANKRD9, EXOC3L4, TNFAIP2, ENSG00000259717, ENSG00000289917, RPL17P4,
EIF5, ENSG00000291313, ATP5MJ, INF2, AL583722.4, ENSG00000279140, CLBA1, CDCA4, LOC124903398, PACS2, BRF1, TEX22, MTA1, MTA1-DT, CRIP1, ENSG00000257341, ENSG00000253364, IGHM, IGHVIII-13-1, IGHV3-23, IGHV1-24, IGHVII-28-1, IGHV3-32, IGHV4-34, IGHV3-57,
IGHV4-61, IGHVII-60-1, IGHV3-63, IGHVIII-76-1, IGHV5-78, MIR5195, IGHV4-80, NIPA2, CYFIP1, TUBGCP5, UBE3A, GOLGA8M, NSMCE3, ARHGAP11B-DT, ARHGAP11B, FAN1, RNU6-466P, LINC03034, KLF13, ENSG00000279958, EMC7, PGBD4, LOC105370764, ENSG00000289289, CDIN1,
SPRED1, RASGRP1, ENSG00000175779, LINC02915, LOC105370777, EIF2AK4, SRP14, SRP14-DT, ENSG00000279409, INAFM2, RNA5SP392, BAHD1, CCDC32, KNL1, RAD51, RAD51-AS1, RHOV, ENSG00000274798, ENSG00000251161, CHAC1, INO80, OIP5, NUSAP1, RTF1, ITPKA,
TYRO3, MGA, MAPKBP1, JMJD7-PLA2G4B, JMJD7, AC020659.2, EHD4, PLA2G4D, VPS39, ENSG00000261002, ZNF106, HAUS2, LRRC57, ENSG00000285942, STARD9, ATP5PDP1, TUBGCP4, ZSCAN29, TP53BP1, MAP1A, SERF2, SERINC4, ENSG00000262560, GOLM2, ENSG00000289277,
CTDSPL2, ENSG00000259595, B2M, PATL2, TRIM69, SORD, ENSG00000259418, SHF, GATM, AC025580.3, AFG2B, ENSG00000259354, ENSG00000179362, AC090527.3, ENSG00000287439, AC066612.2, FBN1, FBN1-DT, AC084757.2, SECISBP2L, RNA5SP395, USP50, TMOD3, ENSG00000259556, MAPK6,
MAPK6-DT, MYO5C, ARPP19, ATOSA, ENSG00000287500, RSL24D1, MNS1, TCF12, ENSG00000285253, TCF12-DT, LINC00926, POLR2M, AQP9, RNF111, CCNB2, ENSG00000259750, BNIP2, ENSG00000259238, ICE2, RORA-AS1, TLN2, RPS27L, APH1B, FBXL22, MIR422A,
AC100830.3, PIF1, PLEKHO2, ENSG00000249240, PDCD7, CLPX, RNU5B-1, DPP8, AC011939.3, TIPIN, RPL4, PIAS1, CLN6, ENSG00000260007, ITGA11, MIR4312, GLCE, KIF23, KIF23-AS1, ENSG00000245750, ENSG00000289525, TLE3, LRRC49, LARP6, CELF6,
ARIH1, ENSG00000261423, BBS4, HIGD2B, CD276, LOXL1-AS1, STOML1, STRA6, ENSG00000277718, SEMA7A, LOC124900366, ENSG00000260103, AC012435.3, ENSG00000275527, AC100835.1, EDC3, ULK3, MPI, FAM219B, COMMD4, IMP3, AC105020.6, SNX33, FBXO22, TMEM266-AS1,
HMG20A, PEAK1, ENSG00000290666, CHRNA5, CTSH, ENSG00000279719, FAH, ARNT2, MESD, EFL1, SAXO2, RPS17, ENSG00000278013, ENSG00000284803, ENSG00000228141, SNHG21, AC105339.6, FSD2, BTBD1, MIR4515, AC103876.1, HDGFL3, ENSG00000286505, ENSG00000291212, AKAP13,
MIR7706, ENSG00000259375, KLHL25, ENSG00000261077, MIR7-2, MFGE8, FANCI, POLG, POLG-DT, RHCG, TICRR, ENSG00000259615, MESP1, ENSG00000225193, TTLL13, ENSG00000261147, NGRN, ENSG00000275674, ZNF774, AC103739.3, LINC01585, LOC105370969, RN7SL363P, FURIN, UNC45A,
PRC1-AS1, PRC1, VPS33B, VPS33B-DT, AC068831.6, ENSG00000284946, SLCO3A1, ENSG00000288872, MCTP2, ENSG00000280304, LETR1, ENSG00000285700, LOC105370997, MIR1469, FAM149B1P1, RN7SL677P, TTC23, LRRC28, MEF2A, LYSMD4, LINS1, ASB7, AC015712.4, ENSG00000272639, ALDH1A3-AS1,
AC090907.3, SELENOS, SNRPA1, SNRPA1-DT, TM2D3, ENSG00000289028, ENSG00000260803, MPG, NPRL3, HBM, MRPL28, PGAP6, RPL23AP5, RAB11FIP3, AL023881.1, RAB40C, METTL26, MCRIP2, WDR90, ENSG00000228201, STUB1, STUB1-DT, WDR24, Z92544.2, CIAO3,
RPUSD1, CHTF18, AC009041.1, TSR3, GNPTG, CLCN7, CRAMP1, JPT2, MAPK8IP3, NME3, MRPS34, EME2, NDUFB10, RPS2, ENSG00000255198, ENSG00000255513, SNORA78, TBL3, ENSG00000277602, NOXO1, SYNGR3, AC005606.2, NHERF2, TRAF7, SNORD60,
SNHG19, ENSG00000281010, MLST8, PGP, RNPS1, ENSG00000260778, ABCA3, ABCA17P, TEDC2, ENSG00000260874, TEDC2-AS1, TBC1D24, AC106820.4, CEMP1, MIR3178, ENSG00000260565, PRSS27, ELOB, AC092117.1, ZG16B, LOC101929566, FLYWCH1, PAQR4, PKMYT1, AC004233.3,
BICDL2, LOC100128770, MMP25, LOC124900372, ZNF205, ZNF213, ZNF213-AS1, LINC00921, ENSG00000290183, TIGD7, ZNF75A, NAA60, ZNF597, ENSG00000263212, IFT38, TRAP1, TFAP4, ENSG00000288935, GLIS2, PAM16, CORO7-PAM16, CORO7, HMOX2, NMRAL1, CDIP1,
ENSG00000261442, NUDT16L1, DNAAF8, ANKS3, ENSG00000285952, UBN1, GLYR1, ALG1, ABAT, RNU7-63P, ENSG00000140650, TMEM186, USP7, RNA5SP404, AC007218.3, GRIN2A, ENSG00000285543, ATF7IP2, NUBP1, ENSG00000289073, SOCS1, ZC3H7A, AC010654.1, RSL1D1, ENSG00000263307,
LOC124900383, ERCC4, MRTFB, MIR193B, PARN, PDXDC1, NTAN1, NDE1, MARF1, MIR484, ABCC1, ARL6IP1, ENSG00000260342, COQ7, COQ7-DT, ITPRIPL2, ENSG00000261427, SYT17, CCP110, KNOP1, IQCK, ACSM5, REXO5, ERI2, DNAH3,
CRYM, ENSG00000258186, PDZD9, AC127459.1, SCNN1G, SCNN1B, COG7, LOC124903667, UBFD1, EARS2, PALB2, DCTN5, TNRC6A, ARHGAP17, ENSG00000260714, LINC02175, ZKSCAN2, ZKSCAN2-DT, KDM8, KATNIP, GTF3C1, XPO6, APOBR, NUPR1, ENSG00000278665,
ENSG00000278725, ATXN2L, AC133550.2, SH2B1, TUFM, RABEP2, CD19, SPNS1, ENSG00000261067, LAT, ENSG00000198106, ENSG00000289029, ENSG00000205534, ENSG00000279583, KIF22, MAZ, AC009133.2, ENSG00000280607, PAGR1, ENSG00000281348, ENSG00000279789, KCTD13, ENSG00000247735, TMEM219, LOC112694756,
TBX6, MAPK3, CORO1A, ENSG00000261416, CD2BP2, ENSG00000260219, SEPHS2, ITGAL, ZNF768, ENSG00000278922, ZNF747, ZNF747-DT, ENSG00000261459, ZNF688, AC002310.2, ZNF785, AC093249.2, ENSG00000288983, FBRS, SRCAP, SRCAP-AS1, RNF40, CFAP119, ENSG00000280211, FBXL19,
ENSG00000280160, BCKDK, KAT8, AC135050.5, AC009088.1, ENSG00000289930, ARMC5, AC026471.1, RUSF1, RUSF1-DT, AC074050.2, CLUHP3, KRABD5, SHCBP1, NETO2, PHKB, ITFG1, SIAH1, AC026470.3, LOC105371240, SYNAGE, AC007610.2, TENT4B, LOC124900375, ENSG00000260031,
NKD1, ENSG00000205414, SNX20, CHD9, RBL2, RPGRIP1L, FTO, MT2A, AC026461.3, MT1E, MT1IP, HERPUD1, NLRC5, RSPRY1, ARL2BP, PLLP, CCL22, CCL17, DOK4, USB1, ZNF319, CSNK2A2, AC009107.1, ENSG00000260186, CNOT1,
SLC38A7, GOT2, ENSG00000245768, CMTM3, CA7, PDP2, RRAD, CIAO2B, CES2, CES3, CBFB, HSF4, NOL3, MATCAP1, FBXL9P, TMEM208, SLC9A5, RNU1-123P, ATP6V0D1, ATP6V0D1-DT, CARMIL2, ACD, PARD6A, GFOD2, NUTF2,
CENPT, PSMB10, SLC12A4, DPEP2, AC020978.6, ENSG00000279621, SLC7A6, SLC7A6OS, PRMT7, RNU4-30P, SMPD3, AC099521.3, ZFP90, TANGO6, PDF, NFAT5, MIR1538, AARS1, DDX19B, DDX19A, DDX19A-DT, COG4, SF3B3, ENSG00000279122, TAT-AS1,
MARVELD3, AC009097.2, PHLPP2, AC009097.4, ZNF821, IST1, DHODH, ZFHX3-AS1, LINC01572, ENSG00000279591, ENSG00000261227, PSMD7, PSMD7-DT, RFWD3, TMPOP2, ZNRF1, ZFP1, CTRB2, BCAR1, CFDP1, AC009163.7, TMEM170A, ENSG00000261717, DUXB, WWOX,
C16orf46, ENSG00000245059, GCSH, ENSG00000260643, ENSG00000284512, ENSG00000279476, ENSG00000279841, ENSG00000197943, MBTPS1, ENSG00000260018, TAF1C, COTL1, KLHL36, USP10, ZDHHC7, LINC02139, AC092275.1, CLMB, COX4I1, EMC8, AC018695.8, ENSG00000279907, IRF8, MIR6774, ENSG00000268804,
AC092723.5, AC092723.4, AC092723.3, AC135012.1, AC126696.1, ZC3H18, ENSG00000289151, PIEZO1, APRT, GALNS, TRAPPC2L, ENSG00000205018, ENSG00000261226, CBFA2T3, ACSF3, AC135782.3, ANKRD11, ANKRD11-AS2, AC092120.1, ENSG00000197912, CHMP1A, SPATA33, CDK10, LINC02166, PRDM7,
VPS53, TIMM22, ABR, ENSG00000235361, YWHAE, INPP5K, SLC43A2, WDR81, MIR22HG, OVCA2, AC090617.10, ENSG00000262810, AC090617.1, LOC101927839, SMG6, SRR, MNT, CLUH, AC005696.1, CCDC92B, CTNS, SHPK, ENSG00000262304, EMC6, TAX1BP3

Transcription factor: RELB (RELB proto-oncogene, NF-kB subunit)
